# hsa-miR-1249

Organism: Homo sapiens
Source: Harmonizome dataset MiRTarBase microRNA Targets
Set type: microRNA
Association: target gene-microRNA associations from low-throughput or high-throughput microRNA targeting studies
Measurement: association by data aggregation

microRNA 1249. microRNAs (miRNAs) are short (20-24 nt) non-coding RNAs that are involved in post-transcriptional regulation of gene expression in multicellular organisms by affecting both the stability and translation of mRNAs. miRNAs are transcribed by RNA polymerase II as part of capped and polyadenylated primary transcripts (pri-miRNAs) that can be either protein-coding or non-coding. The primary transcript is cleaved by the Drosha ribonuclease III enzyme to produce an approximately 70-nt stem-loop precursor miRNA (pre-miRNA), which is further cleaved by the cytoplasmic Dicer ribonuclease to generate the mature miRNA and antisense miRNA star (miRNA*) products. The mature miRNA is incorporated into a RNA-induced silencing complex (RISC), which recognizes target mRNAs through imperfect base pairing with the miRNA and most commonly results in translational inhibition or destabilization of the target mRNA. The RefSeq represents the predicted microRNA stem-loop. [provided by RefSeq, Sep 2009] (NCBI Entrez Gene Database, 100302149)

Genes (2):
- RBMS1 (RNA binding motif single stranded interacting protein 1)
- LTBP3 (latent transforming growth factor beta binding protein 3)

Link: http://mirtarbase.mbc.nctu.edu.tw/php/detail.php?mirtid=MIRT035866
